Organism: Homo sapiens
Source: ChEA3 tissue library, brain
Content: genes co-expressed with the factor in samples of this tissue

Co-expressed genes (300):
AZGP1, PRR15L, KLK5, TRIM29, TACSTD2, EHF, MSLN, OBP2B, CALML5, S100A14, LAD1, ALDH3B2, RP11-385N17.3, KRT19, AQP5, LCN2, RFPL4B, CLDN3, MUC1, C1orf116, KRT23, MGP, ELF5, KRT16, AC234582.1,
AC234582.2, CLDN7, ELF3, KRT14, PKP1, HOXC12, ST14, MUC5B, PRSS22, MUC16, PDZK1IP1, TM4SF1, SLPI, FAM9A, HORMAD1, TJP3, CLDN4, S100A2, CAPS, GAGE13, BSPRY, RBBP8NL, S100P, KCNN4, DNM1P33,
EPCAM, MFSD6L, KLK8, HOXC11, PAGE2, CALML3, SYT8, CRACR2B, LACRT, SERPINA3, RP5-1173I20.1, MB, PKP3, RAB25, DCD, EVPL, ATP6V1B1, KDF1, AZGP1P1, ESRP1, KRT6B, RP11-30M20.1, ART3, KRT33A, PLEKHS1,
SLC4A7, TRIM47, OBP2A, KRT26, KRT15, DUX4L9, RP11-759L5.2, PRAME, SCGB1D2, MAGEB4, TLX1, NLRP7, SLC26A9, ADAM15, SIX2, MTND5P10, TARM1, IRF6, AC093162.5, FXYD6P1, SCNN1B, VTCN1, TAGLN2, PRSS33, RP13-75G22.1,
OVOL1, RP1-192P9.1, ARSH, COL11A2, MSLNL, KRT5, RBM18, EPHX1, PERP, GRB7, C6orf15, RP11-761N21.2, ZBTB7B, EPS8L2, CAPZA2, HACE1, MFGE8, KRT8P8, ANTXRL, DNAI4, SPINT1, LGR6, CEBPA, CYBA, C3,
RP11-543E8.2, RP11-560G2.2, C11orf86, NOBOX, S1PR4, CTAGE4, ENTPD2, FABP3P2, TOP2B, PRSS41, STXBP2, KLK12, NPNT, NBEAL2, CRLF1, ANO9, PTX4, ARHGEF5, ITGB4, KLRG2, KLF5, F11R, FAM3D, CTAG2, CLDN8,
PROM2, RP11-434H6.2, NECTIN4, AARD, RP11-451F20.1, TMT1A, NR5A1, HOXC10, SACK1H, FOLR1, MMP7, CTSD, MSMB, S100A11, KRT17, KRT32, SPDEF, LAPTM5, MGAM2, CT45A10, CBLC, SECTM1, JUP, TMEM238, CTAGE8,
RP11-411B10.5, YBX2, SLC6A11, FOXI1, RP5-934G17.6, HLA-C, KIAA0040, SDC4, C1QTNF1, PRSS21, TSPAN12, YWHABP1, OPLAH, KRT7, TYMP, KCNJ16, MYH14, VAMP8, NBPF4, RARRES1, LLGL2, PRSS8, CLGN, ATP8B4, LSR,
KRT36, FCGBP, S100A7, STT3B, NUCLEOLINP2, LA16C-13E4.3, TTC39A, KLHDC7B, HAPLN3, MAGEA9, KCNE5, CHI3L2, MELTF, ZG16B, SERPINB5, C1QTNF5, KRT81, RRBP1, ATP2A3, ALDH1L1, RP11-510I21.1, GOLGA2P9, TMEM54, TDRD5, OLFML1,
FXYD3, DEF6, ETNK1, LALBA, RPS20P5, AP1M2, CTD-2105E13.6, S100A1, LARGE2, DENND11, AQP1, KLK1, CITED4, HOXD13, S100A16, KRTCAP3, CD74, NECTIN4-AS1, GS1-594A7.5, CAMP, GRHL2, PRLR, RP11-551L14.7, CNOT7P1, TIMP4,
DENND2D, PARP10, GABRP, KRT87P, RPSAP28, C1QC, ATP6V0A4, EMILIN3, STOX1, DSC2, HOXC13, IRAK1, ATP5F1BP1, AL589743.1, GPR37L1, SELENOF, C1QB, TXNDC11, IL17RC, HDGF, FOXC1, SCGB3A1, THAP12P6, PITX1, CSF1R,
GFAP, CTSZ, TTC24, AMY1C, ODF4, SAA1, RHOV, SLC28A3, ATP5PBP6, TCN1, CAPN1, C1QA, ITPR3, PLP2, GNA15, GIPC3, CDC42BPG, ZMYND15, ACSS1, OLFM2, ROPN1B, MAPK4, S100A9, SEC14L2, MUC15

Transcription factor: TFCP2L1 (transcription factor CP2 like 1)
